# Regulation of Membrane Depolarization (GO:0003254)

Organism: Homo sapiens
Source: Enrichr library GO Biological Process 2026
Set type: genes annotated to a Gene Ontology biological process
Resource: http://www.geneontology.org/

Genes (25):
- SCN2B (sodium voltage-gated channel beta subunit 2)
- KISS1 (KiSS-1 metastasis suppressor)
- SCN5A (sodium voltage-gated channel alpha subunit 5)
- HCN4 (hyperpolarization activated cyclic nucleotide gated potassium channel 4)
- PTPN3 (protein tyrosine phosphatase non-receptor type 3)
- RANGRF (RAN guanine nucleotide release factor)
- HCN1 (hyperpolarization activated cyclic nucleotide gated potassium channel 1)
- B2M (beta-2-microglobulin)
- CAMK2D (calcium/calmodulin dependent protein kinase II delta)
- SMAD7 (SMAD family member 7)
- CAV3 (caveolin 3)
- SCN10A (sodium voltage-gated channel alpha subunit 10)
- HCN2 (hyperpolarization activated cyclic nucleotide gated potassium and sodium channel 2)
- KISS1R (KISS1 receptor)
- HCN3 (hyperpolarization activated cyclic nucleotide gated potassium channel 3)
- SCN1B (sodium voltage-gated channel beta subunit 1)
- TBX5 (T-box transcription factor 5)
- GNAQ (G protein subunit alpha q)
- SCN3B (sodium voltage-gated channel beta subunit 3)
- FHL1 (four and a half LIM domains 1)
- GJA5 (gap junction protein alpha 5)
- ABCD1 (ATP binding cassette subfamily D member 1)
- NEDD4L (NEDD4 like E3 ubiquitin protein ligase)
- LRRK2 (leucine rich repeat kinase 2)
- GPD1L (glycerol-3-phosphate dehydrogenase 1 like)
